Organism: Homo sapiens
Source: Enrichr library BioPlex 2017
Set type: proteins that physically interact with the named protein or belong to its complex
Resource: http://bioplex.hms.harvard.edu/

Genes (46):
- FADS1 (fatty acid desaturase 1)
- PTRH2 (peptidyl-tRNA hydrolase 2)
- SLC12A9 (solute carrier family 12 member 9)
- GJC1 (gap junction protein gamma 1)
- SFXN5 (sideroflexin 5)
- FAM8A1 (family with sequence similarity 8 member A1)
- SERAC1 (serine active site containing 1)
- RHBDD3 (rhomboid domain containing 3)
- PRXL2A (peroxiredoxin like 2A)
- ANKRD13C (ankyrin repeat domain 13C)
- SLC7A3 (solute carrier family 7 member 3)
- BDH1 (3-hydroxybutyrate dehydrogenase 1)
- HSD17B7 (hydroxysteroid 17-beta dehydrogenase 7)
- TYW1B (tRNA-yW synthesizing protein 1 homolog B)
- HACD2 (3-hydroxyacyl-CoA dehydratase 2)
- TTK (TTK protein kinase)
- RTEL1 (regulator of telomere elongation helicase 1)
- ZMPSTE24 (zinc metallopeptidase STE24)
- OTULIN (OTU deubiquitinase with linear linkage specificity)
- EMC7 (ER membrane protein complex subunit 7)
- EVI5L (ecotropic viral integration site 5 like)
- EMC3 (ER membrane protein complex subunit 3)
- ECPAS (Ecm29 proteasome adaptor and scaffold)
- MBOAT7 (membrane bound acylglycerophosphatidylinositol O-acyltransferase MBOAT7)
- RSPRY1 (ring finger and SPRY domain containing 1)
- DPH6 (diphthamine biosynthesis 6)
- NEK4 (NIMA related kinase 4)
- EMC8 (ER membrane protein complex subunit 8)
- SPPL3 (signal peptide peptidase like 3)
- PDK1 (pyruvate dehydrogenase kinase 1)
- NR2F2 (nuclear receptor subfamily 2 group F member 2)
- EMC4 (ER membrane protein complex subunit 4)
- PDXDC1 (pyridoxal dependent decarboxylase domain containing 1)
- PTPMT1 (protein tyrosine phosphatase mitochondrial 1)
- C17orf75 (chromosome 17 open reading frame 75)
- ALG8 (ALG8 alpha-1,3-glucosyltransferase)
- LIMK2 (LIM domain kinase 2)
- ADIPOR1 (adiponectin receptor 1)
- ADCK1 (aarF domain containing kinase 1)
- SLC29A1 (solute carrier family 29 member 1 (Augustine blood group))
- TUBA4A (tubulin alpha 4a)
- SQLE (squalene epoxidase)
- ETNK1 (ethanolamine kinase 1)
- ARF5 (ARF GTPase 5)
- BCL2L11 (BCL2 like 11)
- PXMP2 (peroxisomal membrane protein 2)

Gene set: SLC18A1
